Organism: Xenopus tropicalis
Source: Alliance of Genome Resources disease annotations
Evidence codes: IEA electronic annotation

Associated genes (1):
- tyms (thymidylate synthetase): implicated via orthology, IEA based on TYMS (Hsa)

Disease: digenic dyskeratosis congenita
A dyskeratosis congenita characterized by combination of mucocutaneous features including abnormal skin pigmentation, nail dystrophy, thin hair, and oral leukoplakia that has material basis in heterozygous mutation in the TYMS gene combined with a specific haplotype in the ENOSF1 gene, both of which reside on chromosome 18p11.
Identifier: DOID:0060984
Synonyms: DKCD; dyskeratosis congenita, digenic; TYMS-RELATED DISORDER
Parent terms: is a dyskeratosis congenita
